Regulator: POU2F2 (POU class 2 homeobox 2)
Organism: Homo sapiens
Source: RegNetwork

Targets (919):
KIAA0930, FGFBP1, CASP14, PTPN6, H2BC5, EPC1, SRPX, TNFSF9, PRXL2A, ATF4, CBFA2T2, SCEL, MS4A2, IRX4, IVL, SLC2A5, HCAR2, CSF2, SMAD2, TUG1, CRBN, BCLAF1, SLC35F3, IL10RB-DT, DUOX1,
CLDN14, LRRTM3, NBR1, CCDC28B, CARINH, CYP1B1, IL20RB, DEGS2, NR3C1, GRHL2, RPL7A, VIP, KRT17, CEACAM1, COQ3, SCARNA5, RCL1, AFTPH, H2AC6, SP140, MYH14, DAD1, SERPINB3, DLGAP3, SLC35B2,
EDA2R, H2AC20, MAD1L1, POLM, MAP4K1, HOXC6, STX5, CEP85L, DUSP22, PRICKLE2, H2AC14, MIR19B1, CD79A, SCD, DLL1, FMN1, ZBTB32, NHSL1, IL21R, SASH1, GPR39, SMAD3, BTG1, EIF4A1, SETD1B,
CENPM, GATA3, CAPS, REM2, LITAF, LGR4, SH3GL3, CCR7, LINC00977, E2F3, TRAF3, HS6ST2, FGFR2, LY86, H4C9, ZNF365, RIMS2, IL1R2, MIR3117, PREPL, IQCE, KLK11, TP53INP2, CXCR1, KRT5,
RNASE2, POU2F3, LSR, FIZ1, RRAS2, SLC30A1, POC1B, DSG1, HLA-DMA, IGFL3, MIR135A2, SINHCAF, TECTB, CYP27B1, TET2, NOD2, C12orf57, AQP3, TBX22, PGCKA1, TMCC1, TP53AIP1, SRCIN1, POU2F2, SERPINB10,
NKX6-1, ZBTB4, STAT3, TSPOAP1, NCALD, UBR5, NRXN3, EPHA6, HNF1B, GSEC, POLR2A, RAB30-DT, PRRC2A, CA5A, LCP1, ZFP36L1, CLDND1, H3C12, DDX17, CNGB1, IFIT1, FOXA1, HOXC12, ABTB3, GRAP2,
TSPAN14, PLEKHS1, CABLES2, LMAN2L, SMCR8, PRR15L, ROCK1P1, HMSD, GPR15LG, LRTM1, NXNL2, FAM20A, YDJC, P2RY2, SNORA36C, PLCG2, FGF20, SNORA67, SORBS2, LOC100130331, NDFIP1, DOK2, TMEM154, DLL4, ZFAS1,
PAX6, TBX6, MALAT1, IL4I1, H2AC11, H4C7, CFL1, BLCAP, DLX6, CSK, TNFRSF6B, GAB2, TNFRSF17, TYMP, LCN2, SNORA38, JCHAIN, NEK6, BEX3, NFIA, LOC646999, LRCH4, CDCA2, HSFX1, DPYSL2,
H2AC8, ZG16B, TNS4, BCAS4, PPP1R15B, ALDH3B2, TNFAIP8, WWC2-AS2, SNORD105, CIITA, SEMA6D, CPNE5, ARHGAP4, P2RY11, APLP2, CPO, SERPINB2, H2BC4, CREB3, KRT8P41, CAP1, UBQLN4, IFI27, CCR5, CPNE1,
PTHLH, POU2AF1, LGALS7, MYC, H1-1, HELZ2, CNTNAP1, ITGAX, CRYBG1, SBSN, MYO1B, H2BC26, CD59, ATP2B1, HLA-B, SEMA7A, MAPK1, NDUFAF3, ST6GALNAC2, CRYZL1, SLC10A2, NCOA3, GAP43, CAPG, CD68,
PTPRC, PALLD, ITGB4, NKD1, DAXX, LDB2, CALCR, H4C1, RPPH1, FXYD3, PRDX5, NAPSA, CCDC184, SLC35D4, ZNF428, FAABTP, ARPC1A, ANGPTL8, ATP2A2, LTB4R2, H2BC18, GPR87, PSMB9, HVCN1, BHLHA15,
MIR155, CLLU1, UPK3BL1, SYNE2, CACNA1G, MTUS1, CCDC159, EIF4E3, H4C5, ZNF70, NAV1, FANCA, SPN, CCDC107, KCNJ11, YAP1, ITGAL, GADD45B, H1-3, MIR3671, SLC39A13, TFF1, ADTRP, GPR19, CSF3,
TPD52, MIR3188, EEF1A1, KCNN3, ETS1, H3C11, CD70, PCDH8, ASTL, AMER1, LUM, PPM1D, ZC3H7A, CNOT12, SSH2, MIR9-2HG, IFNG, H4C16, APPBP2, EBF3, OMG, SULT2A1, HLA-DQA2, MAP2K4P1, MIR18A,
SHB, ADD3, MIR92A1, CHD6, CLNK, TOR4A, TCF4, H4C6, AARS2, KLHL1, TRMT112, ACTB, H2BC10, TSPO, ALOX5AP, PRDM10, ST14, NCR3, HAS3, H4C13, DPYSL3, TLR1, AHCY, GTF2B, SERPINB7,
KLK6, CIMAP1B, CD74, HLA-DQA1, TCF7, PLEKHG2, FZD10-AS1, OR1J1, JUNB, H3C6, HORMAD2, GADD45G, TSPAN13, ASB18, TFCP2L1, H3C15, MIR3926-2, ING1, PGK1, RNU12, NEAT1, H3C7, KRT1, ELF1, SULT2B1,
KRT14, UNC5C, SRCAP, CLDN1, KCNE3, CCN1, HLA-DRA, ZMIZ2, FRMD6, JUP, DNMT3A, POLDIP3, ASCL1, SMAGP, PPP1R13B, SRM, ZBTB20, SNORD105B, H2AC12, H3C8, MID1, MIR17HG, PRMT2IP, MEF2C, TANC2,
SERINC2, H2BC12, GPR132, ZNF750, DENND1C, ANXA3, ANKRD30BL, TDRD1, STX17, KCNQ1DN, RELT, DSC1, GNA15, TMEM127, BCORP1, GPR18, SNORD10, RAB4B, LYPD5, RPS16P5, DACT3-AS1, WDFY3, REEP3, PCDHB4, MEF2D,
RBM25, RHOH, MZT2B, IL12RB1, LGALS9, KDM3A, GON7, HLA-DMB, AFAP1L2, TRAPPC2L, SNORA53, KLK10, STARD13, MED16, TRIM69, DSG3, TMEM107, MAB21L2, H2BC3, GALNT1, H3-3B, ACP3, DARS1, UBA1, TFPI2,
LINC00523, LAT, CD79B, HMX3, BCAS1, SLC25A12, TMSB4XP8, RUNX3, KRT75, TGM1, NKX1-2, PRDM10-DT, EBF2, CD7, H2BC7, H2BC13, ARHGAP32, IRF2, ACVR1, CD19, LPL, KRT16, WRN, HOXA10, ST3GAL2,
ZCWPW1, HLA-DOB, DMKN, OR9K2, KLK8, ZFPM2, FCN3, SRF, ZIC3, MARF1, SLC16A14, OR10A3, STAC3, PPAN-P2RY11, H2AC19, MUS81, ADNP, SPP1, KCNJ15, EHF, HSFX2, NUCLEOLIN, DLC1, KBTBD11, CADM1,
LINC00910, MIR17, RARG, CD84, UPF3B, JUND, CNFN, NAV2-AS5, FICD, FUS, CARM1, ADGRF1, CDK2, PCDHGA3, ST3GAL1, LINC00515, BCL9L, MIR101-1, MIR32, KCNMB2, CEACAM6, TK1, KLC3, SGTA, EVL,
THSD4, DOK3, ITPR3, HS3ST3B1, CLP1, ALS2CL, RTEL1, PIM2, KRT6A, H2AC17, IPO9, ADGRF4, KRT6C, UBC, SALL3, CNTROB, GPR183, HCST, IL5, CPA4, PLEKHA5, CD22, PNOC, FGD2, PNPLA3,
MIR210HG, MYL11, LGALS7B, NKG7, NOL3, PTMA, INTS6L, SUGP2, MYO6, TNFRSF8, RNU4ATAC, H2AC18, GLRB, SNHG3, IL4, FABP6, ADAMTS6, SCO2, KRTDAP, GSDMA, IGFL1, MAST4, CIRBP, H1-5, CYB561,
PARP2, LNX1, NIBAN3, P2RY8, RNU11, NRARP, TMEM198B, H3C2, SLC10A5, ILDR2, STOML2, FBXO24, SLC39A5, BHLHE41, HOXA13, GADD45A, LINC00222, HOXC5, FUT3, MDGA2, CYB561A3, AMZ1, MYORG, BCL2A1, MIR4666A,
NPNT, RUBCNL, RNF44, RNASE7, RAB4B-EGLN2, KANSL1L, RPLP0P2, GPM6A, MYL2, WDR74, MNAT1, BMP2, SAMD10, SLC24A2, EPS15L1, H2BC21, NT5C, HRH1, APP, PSMB8, H2AC4, POU3F1, C1orf116, SPI1, KLF6,
LYN, MPZL3, ARPP21, ZSWIM6, TTI2, MMP10, HPN, C17orf58, MIR9-2, MIR1275, CCNK, EGR1, NEDD9, ALK, H4C2, NRXN1, IGDCC3, EBF1, MIR3976, COXFA4L2, ESRRA, DRC2, GFI1, NAA15, ERBB3,
ELFN1, KRT13, MAP2K6, MINPP1, DSC2, HOXC4, ADGRB2, CBFA2T3, SNX20, MIR19A, FAT1, DMAC2, SERPINA9, ZFP36, MIR9-1HG, MANF, SPAAR, ZFHX3, PKIA, PERP, ASCL3, PROM2, STAT1, IGFLR1, LRP4,
FTMT, OPTN, H2BC11, RCC1, BSPRY, PATZ1, RGS1, WWOX, PMAIP1, TMCC2, H4C4, MLPH, ETFB, SPIB, P2RY10, MIR3143, IRF4, NEUROD6, STK33, MIR20A, LEF1, FCER2, FGF1, H2AC13, TLR6,
TTC3P1, MIR210, CREBBP, ID2, ARHGAP21, H2BC1, LRRTM4, CRTAM, RAP2C, FERMT1, ATF3, GJB3, DUOXA1, HABP2, ZCCHC7, MS4A1, SREBF2, PRDM1, TSC22D3, DLX3, COL9A2, FAHD2B, H3C14, GPR65, LINC02092,
DALRD3, ERCC2, MPDU1, SLC35G6, PRKRIP1, TMEM100, NNAT, HSH2D, LILRB1, HOXA10-HOXA9, SERPINE2, H2BC17, EMBP1, CLEC17A, TLR10, LINC01102, GJB4, PPP1R10, CALB2, ABHD15, MIR548F2, KLK7, BCL9, CASKIN2, H3C4,
SDR42E1, GRHL3, RRAS, WBP11P1, PLA2G4D, MIR4530, SLC13A3, GPR55, ADAMTS13, SPANXD, XG, ERCC1, ATF7, LINC00692, KLF1, KRTAP3-1, KRT19, H3C10, PSTPIP1, H2AC21, HMGA1, NR6A1, SERPINB13, H1-4, H1-2,
LAMA3, OPA3, H3C1, EIF3G, HLA-DPA1, TMEM39B, LIPG, TNFRSF13C, OFD1, H2AC7, IL23A, MGAM, HMGB2, CEACAM21, ADIRF, PLEK, RSPH1, PTGER2, H2BC9, BANK1, CALML5, XRCC6, GSDME, TRAF3IP2, SERPINB5,
RASAL3, ARL5A, EGR2, GRAMD4, FLJ44635, H2AC25, BEND3, CORO1A, F2RL1, CHMP4C, MEPCE, MGC12916, MYT1L, LSM3, PPAN, OR5C1, REL, DUSP2, NBR2, GPR15, CDK14, KRT31, EBI3, B2M, HLA-DQB1,
PCDHB15, GSC, SATB1, FCHO1, CHL1, SLC25A11, CCDC89, MIR548G, MDM2, TUT1, KLK5, LINC00607, IRAG2, HSP90AB1, KCNAB2, TLR7, TRA, HLA-DRB1, INTS6, NOTUM, PRNP, CXCR3, HBB, RFTN1, SNORA48,
TSPOAP1-AS1, ELL, MMRN2, HRCT1, MIR124-3, TMSB4X, GNGT2, RNF167, H3C3, VPREB3, H2BP1, HLA-DPB1, TARBP2, CLDN9, KLK9, SEMA3E, DMRT2, SHD, WNT2B, MID1IP1, ANO7, YPEL3, MTBP, H2AC16, H2BC14,
IL2, NEDD4, RILP, ANP32AP1, H2BC8, CEACAM5, MGLL, LINC01019, GJB5, DLK2, PFN1, HTR6, USP2-AS1, ADNP2, TMEM259, DMD, C16orf54, TUBA1A, CD37, CD44, TMEM119, RALGPS1, NTM, TBP, CALML3,
FRMD5, ICAM3, SFRP2, INHBB, UGT1A6, CACNG4, H2AJ, APOBEC3H, ACTG1, CDKN1A, KRT15, NECTIN4, VSNL1, RECQL5, TAF12, CITED2, SESN3, TIMM8A, AMOT
